Organism: Homo sapiens
Source: Harmonizome
Gene-disease associations curated from genetic association studies

## hepatitis c; liver cirrhosis; recurrence
disease cluster belonging to disease group infection (Genetic Association Database)
Genes: HLA-DRB1

## gestational diabetes
Genes: MBL2

## esophageal mucosal injury
disease cluster belonging to disease group unknown (Genetic Association Database)
Genes: CYP2C19

## arrhythmia, cardiac
disease cluster belonging to disease group cardiovascular (Genetic Association Database)
Genes: EDN1, SCN5A

## glomerulonephritis, iga; iga glomerulonephritides; proteinuria
disease cluster belonging to disease group renal (Genetic Association Database)
Genes: ACE, AGT, AGTR1

## epilepsy; migraine disorders
disease cluster belonging to disease group neurological (Genetic Association Database)
Genes: HLA-DRB1

## spinal cord infarction and recurrent venous thrombosis
disease cluster belonging to disease group cardiovascular (Genetic Association Database)
Genes: F2

## ascariasis; asthma;
disease cluster belonging to disease group unknown (Genetic Association Database)
Genes: IRS2, LIG4, TNFSF13B

## esophageal cancer; stomach cancer
disease cluster belonging to disease group cancer (Genetic Association Database)
Genes: CDH1, CXCL8, CXCR2, MTHFR, TYMS

## familial defective apolipoprotein b-100 in a chinese man
disease cluster belonging to disease group metabolic (Genetic Association Database)
Genes: APOB

## cancer; hiv infection
disease cluster belonging to disease group cancer (Genetic Association Database)
Genes: CYP2C19, NAT2

## alzheimer disease; lewy body disease
disease cluster belonging to disease group neurological (Genetic Association Database)
Genes: APOE

## mannose-binding lectin insufficiency
disease cluster belonging to disease group metabolic (Genetic Association Database)
Genes: MBL2

## alpha thalassemia; alpha-thalassemia; anemia, sickle cell; bone necrosis; osteonecrosis; sickle cell anemia
disease cluster belonging to disease group unknown (Genetic Association Database)
Genes: MTHFR

## inflammation; insulin resistance; polycystic ovarian syndrome; polycystic ovary syndrome
disease cluster belonging to disease group unknown (Genetic Association Database)
Genes: PON1

## glucose tolerance; insulin; obesity; energy expenditure
disease cluster belonging to disease group metabolic (Genetic Association Database)
Genes: ADIPOQ

## systemic lupus erythematosus; prolactin, lymphocyte
disease cluster belonging to disease group immune (Genetic Association Database)
Genes: PRL

## blind vision; blindness; retinal diseases; retinitis pigmentosa
disease cluster belonging to disease group unknown (Genetic Association Database)
Genes: CEP290

## pancreatitis; pancreatitis, chronic
disease cluster belonging to disease group infection (Genetic Association Database)
Genes: PDGFB, PRSS1

## carcinoma in situ; carcinoma, ductal, breast; invasive ductal breast carcinoma; ovarian neoplasm; ovarian neoplasms
disease cluster belonging to disease group cancer (Genetic Association Database)
Genes: BRCA1, BRCA2

## colorectal neoplasms; hematologic neoplasms
disease cluster belonging to disease group cancer (Genetic Association Database)
Genes: DPYD

## down syndrome; precursor cell lymphoblastic leukemia-lymphoma
disease cluster belonging to disease group developmental (Genetic Association Database)
Genes: JAK2

## diabetes mellitus; pancreatic neoplasms
disease cluster belonging to disease group cancer (Genetic Association Database)
Genes: CASP8, FAS, FASLG

## dementia; neurodegenerative diseases; prion diseases
disease cluster belonging to disease group neurological (Genetic Association Database)
Genes: PRNP

## nevirapine-induced rash-hiv
disease cluster belonging to disease group pharmacogenomic (Genetic Association Database)
Genes: HLA-C

## apoplexy; brain ischemia; encephalitis; stroke
disease cluster belonging to disease group cardiovascular (Genetic Association Database)
Genes: IL1B, IL1RN, TNF

## carotid artery diseases; hypertension; kidney diseases
disease cluster belonging to disease group cardiovascular (Genetic Association Database)
Genes: XDH

## ichthyosiform erythroderma, congenital
Genes: ALOX12B, ALOXE3, TGM1

## aneurysm, dissecting; aortic aneurysm; cardiovascular diseases; hyperhomocysteinemia; marfan syndrome
disease cluster belonging to disease group cardiovascular (Genetic Association Database)
Genes: MTHFR

## alcoholism; carcinoma, squamous cell; esophageal neoplasms; oesophageal neoplasm; squamous cell carcinoma
disease cluster belonging to disease group cancer (Genetic Association Database)
Genes: ALDH2, GSTP1, TP53


Collection: GAD Gene-Disease Associations
